Organism: Homo sapiens
Source: Harmonizome dataset HMDB Metabolites of Enzymes
Set type: metabolite
Association: protein-metabolite associations by manual literature curation
Measurement: association by literature curation

Genes (42):
PLA2G5, PLA2G2F, PLSCR5, PLD2, PEMT, ATP11B, PLSCR4, PEBP4, PLA2G3, ATP10D, ATP8B1, ATP9A, PLA2G4A, PISD, ATP8A1, ATP8B4, ATP8B2, PLSCR3, CEPT1, PLD1, PLA2G12B, PLD3, PLD4, PLA2G2D, PLA2G4B,
ABHD4, PLA2G6, PLTP, PLA2G10, PEBP1, SELENOI, PLA2G2E, ATP8B3, PLSCR2, ATP10A, PLSCR1, ATP11C, PLA2G1B, ATP10B, NAPEPLD, ATP8A2, ATP11A

Set: PE(16:0/18:0)
Link: http://www.hmdb.ca/metabolites/HMDB08925
